Organism: Homo sapiens
Source: Gene Ontology annotations
Aspect: molecular function
Evidence codes: IDA direct assay; IEA electronic annotation

Genes annotated directly (1):
- NOD2 (nucleotide binding oligomerization domain containing 2): enables, IDA PMID:12871942; IDA PMID:15044951; IDA PMID:15998797; IDA PMID:22857257; 2 more

GO term: muramyl dipeptide binding
Interacting selectively and non-covalently, in a non-covalent manner, with muramyl dipeptide; muramyl dipeptide is derived from peptidoglycan.
Identifier: GO:0032500
Parent terms: is a monocarboxylic acid binding; is a carbohydrate derivative binding
